Organism: Gallus gallus
Source: Gene Ontology annotations
Aspect: biological process
Evidence codes: IBA biological aspect of ancestor; IEA electronic annotation

Genes annotated directly (2):
- SARS1: involved in, IEA; IBA
- SARS2: involved in, IEA

GO term: seryl-tRNA aminoacylation
The process of coupling serine to seryl-tRNA, catalyzed by seryl-tRNA synthetase. The seryl-tRNA synthetase is a class-II synthetase. The activated amino acid is transferred to the 3'-OH group of a serine-accetping tRNA.
Identifier: GO:0006434
Parent terms: is a tRNA aminoacylation for protein translation
Child terms with annotated genes: mitochondrial seryl-tRNA aminoacylation (1)
